nucleosome assembly
Xenopus tropicalis, Gene Ontology annotations

The aggregation, arrangement and bonding together of a nucleosome, the beadlike structural units of eukaryotic chromatin composed of histones and DNA.

Identifier: GO:0006334
Synonyms: nucleosome modeling
Parent terms: is a nucleosome organization; is a protein-DNA complex assembly; part of chromatin organization
Aspect: biological process
Evidence codes: IBA biological aspect of ancestor; IEA electronic annotation; ISS sequence or structural similarity

Genes annotated directly (4):
- naa60 (N(alpha)-acetyltransferase 60, NatF catalytic subunit): acts upstream of or within, ISS
- nap1l1 (nucleosome assembly protein 1 like 1): acts upstream of or within, IEA | involved in, IBA
- nap1l4 (nucleosome assembly protein 1like 4): acts upstream of or within, IEA | involved in, IBA
- spty2d1 (SPT2 chromatin protein domain containing 1): acts upstream of or within, ISS | involved in, IBA

Genes annotated directly: acts upstream of or within, IEA (54):
h1-0 h1-10 h1-10.2 h1-3 h1-5 h1-6 h1-8 hp1bp3 kat6a LOC100485239 LOC100486653 LOC100488698 LOC100493093 LOC100495494 LOC100495663 LOC100495870 LOC100496496 LOC100496657 LOC100496974 LOC100497289 LOC100497764 LOC100498235 LOC100498492 LOC101730473 LOC101730703
LOC101730806 LOC101730903 LOC101730918 LOC101731527 LOC101732157 LOC101732699 LOC101732876 LOC101733009 LOC101734349 LOC101734628 LOC101734776 LOC101734931 LOC101735136 LOC108645423 LOC108646285 LOC116407570 LOC116407572 LOC116407573 LOC116407574 LOC116407575 LOC116409809 LOC116411628 macroh2a1 macroh2a2 rad51ap1
set shprh tspyl2 XB5900552

Genes annotated directly: involved in, IBA (11):
- atad2 (ATPase family, AAA domain containing 2)
- atad2b (ATPase family, AAA domain containing 2B)
- chaf1a (chromatin assembly factor 1 subunit A)
- chaf1b (chromatin assembly factor 1 subunit B)
- daxx (death-associated protein 6)
- h4c1 (H4 clustered histone 1)
- LOC100485271 (histone H4)
- LOC100485665 (uncharacterized LOC100485665)
- LOC100497984 (histone H4-like)
- LOC108645245 (uncharacterized LOC108645245)
- LOC116406475 (histone H4-like)
